# 3'-5' RNA helicase activity (GO:0034458)

Organism: Danio rerio
Source: FishEnrichr library GO Molecular Function 2018
Set type: genes annotated to a Gene Ontology molecular function

Genes (20):
dhx38, dhx30, helb, dhx32b, dhx32a, dhx36, dhx29, tdrd9, dhx33, dhx40, dqx1, dhx35, dhx16, dhx9, dhx15, supv3l1, dhx57, dhx37, dhx34, dhx8
